SK-MEL-30
Homo sapiens, Harmonizome dataset GDSC Cell Line Gene Expression Profiles

Human melanoma derived from tumor tissue (subcutis metastasis) of a 67-year-old Caucasian man with malignant melanoma in 1975. (BRENDA Tissue and Enzyme Source Ontology, BTO_0002133)

Set type: cell line
Association: gene-cell line associations by differential expression of gene across cell lines
Measurement: gene expression by microarray

High expression (196):
PGAP6, MMACHC, G3BP1, BIRC7, PSEN2, RAB5B, MGAT1, CDK2, BRMS1, PMEL, CTSF, TAF1C, CDS2, HEXA, B3GAT3, ISG20, ACSL3, AVPI1, LRFN4, CA14, TSPO2, SLC16A6, USF2, CRYGB, ETV4,
CPT2, ATP6V1G1, MYO9B, SDC3, MED8, GSTP1, ATP1A1, SUOX, FKBP1A, VGF, GIT1, VAT1, PPP1CA, PYGB, POU3F1, MAD2L1BP, YRDC, SMARCD1, SLC1A4, ARHGEF2, CSPG4, WARS1, STK10, RNF121, RCAN1,
AK2, DSTYK, GLRX2, MAP3K11, WHRN, NR4A1, ATP10A, AUP1, RAB6A, PLXNC1, MXI1, PPT2, RNPEPL1, CPN1, TRIM62, GNG5, RHOQ, FAM53B, PPP1R11, LRRC41, ENTPD6, TRAK2, ITGA7, GJB1, GPR137B,
RFNG, RETSAT, ATP13A2, CACNA1E, NDUFS8, IGHMBP2, GMPR, PEF1, MC1R, NADSYN1, LZTS1, GSTO1, BEST1, ITPKB, S100A1, HECTD3, TRPM1, ACTR1A, TYRP1, BFAR, TKTL1, PLEKHO2, DFFA, PRKD3, TRPV2,
ETV5, UCP1, PRMT2, APOE, GPR143, RAB17, SH3TC1, PPFIA1, NEDD4L, AGPAT1, COLGALT1, BIN3, TRMU, ZFYVE16, MAP2K2, SLC30A1, NAB2, SOX13, MRPS11, USP53, IFIT5, RENBP, TBC1D16, HEY1, TNFRSF14,
CDK5R1, NFKBIL1, HMG20B, DHX58, ZDHHC24, RCE1, TSPAN14, FN3K, PHC2, MOCOS, MAP4K3, PHGDH, KPNA6, NECAB2, DAAM2, TMEM134, SCARB1, GPR161, MCOLN1, SCUBE2, CCAR2, CSF2RA, GYPC, SLC5A4, ABR,
CD63, SH3TC2, AP1S2, RLBP1, TOMM40, CAPG, ABCD1, SIGLEC9, SPRR2B, HRK, ATOX1, PRKAR1A, CDH19, STAT1, IL6R, CNP, FCMR, PGM1, RRAGC, CITED1, ARHGDIA, ACOT7, VAMP3, TXLNA, OCA2,
ELMO2, VAC14, PLEKHM2, JOSD1, PLSCR1, UROS, P2RX7, COL5A3, NR4A3, MX1, EGR3, STXBP1, MAP7D1, FOXD3, SKIC8, SORBS1, DPF2, GPATCH3, SOX10, PAEP, CDK2AP2

Low expression (185):
PADI1, PSMA2, BPTF, DCUN1D1, LTBP1, CSPP1, MMP10, UBXN4, MPHOSPH10, ZNF638, PSMA4, SSB, KCNMB4, RBM34, GNL2, PALS2, SRP14, RPL6, IK, NSA2, PDLIM1, PRDX1, NAA15, SMC5, DNAJC2,
DNTTIP2, NFYB, EIF5B, METTL5, NKTR, RPS24, SCAF11, PAPPA2, THOC2, EXOSC9, MFAP1, LARP7, BRIX1, LSM3, RPS25, OFD1, TPR, PPIG, ACADSB, ASH1L, FBL, SLC39A9, ATRX, COX7B, WDR62,
GTF2H5, PHIP, TCP1, SLC29A2, RSRC1, MAP3K4, INTS12, GPATCH1, SEM1, LUC7L3, RABEP1, ZNF146, DDX46, LDLR, SEMA7A, NUAK1, CEP83, AIMP1, SUB1, NDUFS4, IL12A, HSPA4, AHCTF1, NACA, PDCD5,
TRIM24, ANKH, RBL2, SOD2, SNCG, STRA6, HYPK, ANKRD36B, MANEA, RNASET2, PLAU, DNAJC17, EIF3H, DSE, RPL36AL, RBBP6, CHEK2, RTF1, CETN3, HSPE1, AFG2B, LIG4, PSMD7, EED, SARS2,
PDK4, KCNH2, OVOL2, CCDC15, WTAP, PNKP, TBL1XR1, CENPC, PFDN4, ATXN2L, DDX10, UVRAG, CCDC90B, NCBP1, PDGFB, CELA3A, GPALPP1, LMO7, KTN1, ELP6, TMEM126B, STYK1, SENP6, ENY2, XPA,
RPL17, DOP1A, RAD50, MRPS17, RPS3A, PSMA6, CREBZF, PTPN21, RSL1D1, SCARA3, MRPL18, PPP2R1B, PRDM8, STAB1, SMC3, RSF1, KLF8, SEMG1, NDUFB6, SLC22A6, PSMC1, BRD7, ELF2, ZNF250, PUS7L,
KCNK1, UQCRB, CCIN, ANKRD49, EHMT1, ADM, ERCC5, VPS37A, DPF3, NUDT9, TSEN2, SLC7A4, PTGER4, SNRPD1, SPATA7, ZC3H15, RPL23, SEC62, MYOZ1, COQ7, SUGP2, PHF3, GBP2, CYP2B6, VAMP5,
THAP12, ORC2, ARHGAP33, RGS11, PLAC8, EML1, CYB5R2, TTF1, H2BC4, SEMA3A
